Structure: ventral giant horizontal cell HSS
Species: Drosophila melanogaster
Database: Alliance of Genome Resources curated wild-type expression
Description: Horizontal system neuron whose dendritic arbor extends over the ventral lobula plate. It is a glutamatergic neuron (Raghu and Borst, 2011). There is one of these cells on each side (Shinomiya et al., 2022).
Identifier: FBbt:00003920
Synonyms: horizontal system south cell; HS south; HSS; LPT03; ventral horizontal neuron
Parent terms: is a horizontal system neuron; is a adult glutamatergic neuron

Genes expressed here (1):
- VGlut (Vesicular glutamate transporter): (adult stage, in situ reporter) PMID:21573163
